Gene list: Auditory Neuropathy
Species: Homo sapiens
Database: Harmonizome dataset DisGeNET Gene-Disease Associations
Link: https://www.disgenet.org/browser/0/1/0/C1852271
Set type: disease
Association: gene-disease associations curated from genetic association studies
Measurement: genetic association by data aggregation from genome-wide association and other genetic association studies

Genes (20):
PJVK, GJB2, DIAPH3, TMEM126A, TWNK, TMPRSS3, OPA1, ATP1A3, BHLHE22, OTOF, SPTBN4, AIFM1, MYO7A, SLITRK6, TIMM8A, SLC26A4, STRC, PCDH9, SLC52A2, MPZ
